Organism: Rattus norvegicus
Source: Gene Ontology annotations
Aspect: cellular component
Evidence codes: IBA biological aspect of ancestor; IEA electronic annotation; IMP mutant phenotype; IPI physical interaction; ISO sequence orthology; ISS sequence or structural similarity

Genes annotated directly (12):
- Gabra1: part of, ISS; IBA; ISO
- Gabra2: part of, IBA; ISO
- Gabra3: part of, IBA; ISO
- Gabra4: part of, IPI PMID:18079275; IBA; IEA; ISS; 1 more
- Gabra5: part of, IBA; IEA; ISO
- Gabra6: part of, IBA; ISS
- Gabrb1: part of, IMP PMID:2540033; IBA; IEA; ISO
- Gabrb2: part of, IMP PMID:18281286; IBA; ISS; IEA; 1 more
- Gabrb3: part of, IPI PMID:18079275; ISS; IBA; IEA; 1 more
- Gabrd: part of, IPI PMID:18079275; IBA; IEA; ISS; 1 more
- Gabre: part of, IBA; ISO
- Gabrg2: part of, ISS; IBA; ISO

Genes annotated directly: part of, IBA (6):
Gabrr1, Gabrr2, Gabrr3, Gabrg1, Gabrp, Gabrg3

GO term: GABA-A receptor complex
A protein complex which is capable of GABA-A receptor activity. In human, it is usually composed of either two alpha, two beta and one gamma chain of the GABA-A receptor subunits or 5 chains of the GABA-A receptor subunits rho1-3 (formally known as GABA-C receptor).
Identifier: GO:1902711
Parent terms: is a GABA receptor complex
